GO term: pentose transmembrane transport
Species: Homo sapiens
Database: Gene Ontology annotations
Description: The process in which pentose is transported across a lipid bilayer, from one side of a membrane to the other. A pentose is any aldose with a chain of five carbon atoms in the molecule.
Identifier: GO:0015750
Parent terms: is a monosaccharide transmembrane transport
Aspect: biological process
Evidence codes: ISS sequence or structural similarity

Genes annotated directly (2):
- SLC5A1 (solute carrier family 5 member 1): involved in, ISS (has input L-xylose; has input D-xylose)
- SLC5A3 (solute carrier family 5 member 3): involved in, ISS (has input L-xylose)
